# immunodeficiency 10

Organism: Rattus norvegicus
Source: Alliance of Genome Resources disease annotations
Evidence codes: IEA electronic annotation

A T cell and NK cell immunodeficiency characterized by onset in childhood of recurrent infections due to defective T- and NK-cell function that has material basis in homozygous mutation in the STIM1 gene on chromosome 11p15.4.

Associated genes (1):
- Stim1 (stromal interaction molecule 1): implicated via orthology, IEA based on STIM1 (Hsa)

Identifier: DOID:0111970
Synonyms: CID due to STIM1 deficiency; combined immunodeficiency due to STIM1 deficiency; IMD10; Immune Dysfunction with T-Cell Inactivation due to Calcium Entry Defect 2; STIM1 deficiency
Parent terms: is a autosomal recessive disease; is a T cell and NK cell immunodeficiency; is a severe combined immunodeficiency
